Usher syndrome type 2C
Drosophila melanogaster, Alliance of Genome Resources disease annotations

An Usher syndrome type 2 that has material basis in homozygous or compound heterozygous mutation in the ADGRV1 gene on chromosome 5q14.

Identifier: DOID:0110839
Synonyms: USH2C; Usher syndrome IIC; Usher Syndrome, Type IIC
Parent terms: is a digenic disease; is a Usher syndrome type 2
Evidence codes: IEA electronic annotation

Associated genes (1):
- Ndae1 (Na[+]-driven anion exchanger 1): implicated via orthology, IEA based on Slc4a7 (Mmu)
